Organism: Rattus norvegicus
Source: Alliance of Genome Resources disease annotations
Evidence codes: IEA electronic annotation

Associated genes (6):
- Hgf (hepatocyte growth factor): implicated via orthology, IEA based on HGF (Hsa)
- Icam1 (intercellular adhesion molecule 1): marker via orthology, IEA based on ICAM1 (Hsa)
- Il13 (interleukin 13): marker via orthology, IEA based on IL13 (Hsa)
- Mmp1 (matrix metallopeptidase 1): implicated via orthology, IEA based on MMP1 (Hsa)
- Mmp1b (matrix metallopeptidase 1b (interstitial collagenase)): implicated via orthology, IEA based on MMP1 (Hsa)
- Tgfb1 (transforming growth factor, beta 1): marker via orthology, IEA based on TGFB1 (Hsa)

Further genes annotated to more specific terms (1):
- Stat4 (signal transducer and activator of transcription 4)

Disease: localized scleroderma
A term used to describe a variety of localized asymmetrical SKIN thickening that is similar to those of SYSTEMIC SCLERODERMA but without the disease features in the multiple internal organs and BLOOD VESSELS. Lesions may be characterized as patches or plaques (morphea), bands (linear), or nodules.
Identifier: DOID:8472
Synonyms: circumscribed or localised scleroderma; circumscribed or localized scleroderma; Circumscribed Scleroderma; Frontal Linear Scleroderma en Coup de Sabre; Linear Scleroderma; localised morphea
Parent terms: is a skin disease; is a scleroderma
Child terms with annotated genes: disabling pansclerotic morphea (1)
